# Carbohydrate metabolism

Organism: Rattus norvegicus
Source: Reactome, Enrichment Map gene sets
Note: members projected from human orthologs

Genes (260):
Aaas Abcc5 Abo2 Acan Adpgk Agl Agrn Akr1a1 Akr1b1 Akr1e2 Aldh1a1 Aldoa Aldob Aldoc Arsb B3galt1 B3galt2 B3galt4 B3galt5 B3galt6 B3gnt2 B3gnt3 B3gnt4 B3gnt7 B4galnt2
B4galt2 B4galt3 B4galt4 B4galt5 B4galt6 B4galt7 Bcan Bgn Bpgm Calm3 Cd44 Cemip Chp1 Chpf Chpf2 Chst1 Chst11 Chst12 Chst13 Chst14 Chst15 Chst2 Chst3 Chst6 Chst7
Chst9 Chsy1 Chsy3 Cryl1 Csgalnact1 Csgalnact2 Cspg4 Cspg5 Cts7l2 Dcn Dcxr Dera Dse Dsel Eno2 Eno3 Eno4 ENSRNOG00000063771 ENSRNOG00000066746 Ext1 Ext2 Extl2 Extl3 Fam20b Fbp1
Fbp2 Fmod Fut1 Fut2 Fut4 Fut7 Fut9 G6pc1 G6pc3 G6pd Gaa Gale Galk1 Galm Galns Galt Gapdh Gapdhs Gbe1 Gck Gckr Glb1 Glb1l Glb1l2 Glb1l3
Glyctk Gnpda1 Gnpda2 Gns Gpc1 Gpc2 Gpc3 Gpc4 Gpc5 Gpc6 Gpi Gusb Gyg1 Gys1 Has1 Has2 Has3 Hexa Hexb Hk1 Hk2 Hk3 Hkdc1 Hpse Hpse2
Hs2st1 Hs3st1 Hs3st2 Hs3st3a1 Hs3st3b1 Hs3st4 Hs3st5 Hs3st6 Hs6st1 Hs6st2 Hs6st3 Hyal1 Hyal2 Hyal3 Hyal4 Hyal5 Ids Idua Kera Khk Lum Man2b1 Man2b2 Man2c1 Manba
Naglu Ncan Ndc1 Ndst1 Ndst2 Ndst3 Ndst4 Nup107 Nup133 Nup153 Nup155 Nup160 Nup188 Nup205 Nup210 Nup214 Nup35 Nup37 Nup42 Nup43 Nup50 Nup54 Nup58 Nup62 Nup85
Nup88 Nup93 Nup98 Omd Papss1 Papss2 Pc Pck1 Pck2 Pfkfb1 Pfkfb2 Pfkfb3 Pfkfb4 Pfkl Pfkm Pfkp Pgam1 Pgam2 Pgd Pgk1 Pgk2 Pgls Pgm1 Pgm2 Pgm2l1
Phka1 Phka2 Phkb Phkg1 Phkg2 Pklr Pkml1 Pom121 Ppp1r3c Prelp Prps1 Prps1l1 Prps1l3 Prps2 Pxylp1 Pygl Pygm Rae1 Ranbp2 Rbks Rpe Rpia Sdc1 Sdc2 Sdc3
Sdc4 Sec13 Sgsh Shpk Slc26a1 Slc26a11 Slc26a2 Slc2a1 Slc35b2 Slc35b3 Slc35d2 Slc37a1 Slc37a2 Slc37a4 Slc9a1 Sord St3gal1 St3gal2 St3gal3 St3gal4 St3gal6 St6galnac6 Taldo1 Tkfc Tkt
Tpi1 Tpi1l2 Tpr Ugp2 Ust Uxs1 Vcan Xylb Xylt1 Xylt2

Identifier: 10183779
